Gene set: PMC4994014 F2
Species: Homo sapiens
Database: Enrichr library PFOCR Pathways 2023
Study: PMC4994014
Set type: genes read from a pathway figure of a published paper
Resource: https://pfocr.wikipathways.org/

Genes (12):
BCL6 BCR BTK CD40 CD86 CIITA ICOS IL21 JAK1 STAT1 STAT3 XBP1
